Pediatric Obesity
Homo sapiens, Rat Genome Database disease ontology annotations

BODY MASS INDEX in children (ages 2-12) and in adolescents (ages 13-18) that is grossly above the recommended cut-off for a specific age and sex. For infants less than 2 years of age, obesity is determined based on standard weight-for-length percentile measures.

Identifier: DOID:9004581
Synonyms: Adolescent Obesity; Childhood Obesity; Childhood Onset Obesity; Child Obesity; Infantile Obesity; Infant Obesity
Parent terms: is a obesity
Evidence codes: EXP inferred from experiment; IAGP association of genotype and phenotype; IEP expression pattern

Genes annotated directly (13):
- ADCY3 (adenylate cyclase 3): IAGP PMID:25953783; IEP PMID:33627773
- APOA1 (apolipoprotein A1): EXP from CTD PMID:25137265
- APOA5 (apolipoprotein A5): EXP from CTD PMID:25137265
- ASH1L (ASH1 like histone lysine methyltransferase): IAGP from ClinVar PMID:23033978
- CETP (cholesteryl ester transfer protein): EXP from CTD PMID:25137265
- D2HGDH (D-2-hydroxyglutarate dehydrogenase): IAGP from ClinVar PMID:25741868
- FAM120A (family with sequence similarity 120 member A): IAGP PMID:25953783
- FTO (FTO alpha-ketoglutarate dependent dioxygenase): EXP from CTD PMID:25137265; IAGP PMID:25953783 | treatment, IAGP PMID:26849546
- GPR17 (G protein-coupled receptor 17): EXP from CTD PMID:34144038
- MC4R (melanocortin 4 receptor): IAGP PMID:25953783
- OLFM4 (olfactomedin 4): IAGP PMID:25953783
- RBP4 (retinol binding protein 4): IEP PMID:25356519
- TAF1 (TATA-box binding protein associated factor 1): IAGP from ClinVar PMID:25741868
